# mannose-ethanolamine phosphotransferase activity

Organism: Candida albicans SC5314
Source: Gene Ontology annotations
Aspect: molecular function
Evidence codes: IBA biological aspect of ancestor; IEA electronic annotation

Catalysis of the transfer of ethanolamine phosphate to a mannose residue in the GPI lipid precursor.

Genes annotated directly (3):
- GPI13 (mannose-ethanolamine phosphotransferase): enables, IBA
- GPI7 (mannose-ethanolamine phosphotransferase): enables, IEA; IBA
- MCD4 (mannose-ethanolamine phosphotransferase): enables, IBA

Identifier: GO:0051377
Synonyms: addition of ethanolamine phosphate to mannose of GPI precursor; EtN-P transferase activity
Parent terms: is a phosphotransferase activity, for other substituted phosphate groups
